negative regulation of skeletal muscle tissue growth
Sus scrofa, Gene Ontology annotations

Any process that stops, prevents, or reduces the frequency, rate or extent of skeletal muscle growth.

Identifier: GO:0048632
Synonyms: down regulation of skeletal muscle growth; down-regulation of skeletal muscle growth; downregulation of skeletal muscle growth
Parent terms: is a regulation of skeletal muscle tissue growth; is a negative regulation of developmental growth
Regulates: negatively regulates skeletal muscle tissue growth
Aspect: biological process
Evidence codes: IEA electronic annotation

Genes annotated directly (1):
- MSTN (myostatin): involved in, IEA
